# ABplaaa

Organism: Caenorhabditis elegans
Source: WormBase anatomy annotations

embryonic cell

Genes expressed here (7):
- egl-18 (Putative transcription factor egl-18): WBPaper00004833
- elt-6 (Transcription factor elt-6): WBPaper00004833
- hcp-3 (Histone H3-like centromeric protein hcp-3): uncertain, WBPaper00005281
- lin-12 (lin-12/Notch intracellular domain): WBPaper00002635
- nhr-2 (Nuclear hormone receptor family member nhr-2): WBPaper00040986 | uncertain, WBPaper00002779
- pes-1 (Forkhead box protein pes-1): WBPaper00040986; WBPaper00001926
- ten-1 (EGF-like domain-containing protein;Teneurin-1;Tox-GHH domain-containing protein): WBPaper00025239

Genes expressed here: WBPaper00040986 (12):
sdz-28, his-72, lsy-27, aptf-4, ref-1, sea-1, B0310.2, tbx-11, hlh-26, hmg-11, F38C2.7, sdz-38

Identifier: WBbt:0005905
Parent terms: is a embryonic cell
